Phenotype: larval EW neuron
Species: Drosophila melanogaster
Database: FlyBase phenotype annotations (phenotypic class, or the anatomical structure affected)
Description: Larval interneuron that is derived from neuroblast NB7-3. These are the Notch OFF cells born from the three GMCs produced by NB7-3 (Lee and Lundell, 2007). They are all primary neurons, since NB7-3 does not generate a secondary lineage (Lacin and Truman, 2016). There are usually three of these per hemineuromere from S2-A8, but only two are found in each mandibular (S1) hemineuromere (Rickert et al., 2018). They project contralaterally (Higashijima et al., 1996; Rickert et al., 2018).
Identifier: FBbt:00001582
Synonyms: 7-3I; lineage NB7-3 interneuron
Parent terms: is a Notch OFF hemilineage primary neuron; is a NB7-3 lineage neuron; is a larval interneuron; is a primary interneuron
Child terms with annotated genes: EW1 neuron (4); EW2 neuron (2); EW3 neuron (3)

Genes whose perturbation gives this phenotype (5):
- Abl (Abl tyrosine kinase): Abl<2> PMID:23720041
- CycA (Cyclin A): CycA<3> PMID:11861485
- elav (embryonic lethal abnormal vision): elav<E476> PMID:17049509; elav<5> PMID:17049509
- fra (frazzled): fra<unspecified> PMID:19325078; fra<3> (embryonic stage) PMID:39353037; fra<3> PMID:23283343
- Tace (tace): Tace<19> (embryonic stage) PMID:36476876

Further genes annotated to more specific terms (5):
Delta eg numb skl spdo
